Disease: Myocardial Reperfusion Injury
Species: Homo sapiens
Database: DisGeNET, curated associations
UMLS: C0027055
Class: Pathologic Function

Associated genes (85):
- ADRB1 (adrenoceptor beta 1): score 0.50; CTD; 1 papers
- ATP2A2 (ATPase sarcoplasmic/endoplasmic reticulum Ca2+ transporting 2): score 0.50; CTD; 1 papers
- BAX (BCL2 associated X, apoptosis regulator): score 0.50; CTD; 1 papers
- CASP3 (caspase 3): score 0.50; CTD; 1 papers
- CASP7 (caspase 7): score 0.50; CTD; 1 papers
- CASP8 (caspase 8): score 0.50; CTD; 1 papers
- CASP9 (caspase 9): score 0.50; CTD; 1 papers
- CAT (catalase): score 0.50; CTD; 1 papers
- EDN1 (endothelin 1): score 0.50; CTD; 2 papers
- HIF1A (hypoxia inducible factor 1 subunit alpha): score 0.50; CTD; 2 papers
- HMGB1 (high mobility group box 1): score 0.50; CTD; 1 papers
- ICAM1 (intercellular adhesion molecule 1): score 0.50; CTD; 1 papers
- NOS2 (nitric oxide synthase 2): score 0.50; CTD; 5 papers
- NOS3 (nitric oxide synthase 3): score 0.50; CTD; 1 papers
- PLN (phospholamban): score 0.50; CTD; 1 papers
- CCL2 (C-C motif chemokine ligand 2): score 0.50; CTD; 1 papers
- SELP (selectin P): score 0.50; CTD; 1 papers
- SLC8A1 (solute carrier family 8 member A1): score 0.50; CTD; 1 papers
- SORD (sorbitol dehydrogenase): score 0.50; CTD; 1 papers
- CASP12 (caspase 12 (gene/pseudogene)): score 0.50; CTD; 1 papers
- AGT (angiotensinogen): score 0.30; CTD; 2 papers
- ALB (albumin): score 0.30; CTD; 1 papers
- XIAP (X-linked inhibitor of apoptosis): score 0.30; CTD; 1 papers
- ATP1A1 (ATPase Na+/K+ transporting subunit alpha 1): score 0.30; CTD; 1 papers
- CASP1 (caspase 1): score 0.30; CTD; 1 papers
- CYBB (cytochrome b-245 beta chain): score 0.30; CTD; 1 papers
- EPHX2 (epoxide hydrolase 2): score 0.30; CTD; 1 papers
- GJA1 (gap junction protein alpha 1): score 0.30; CTD; 1 papers
- KNG1 (kininogen 1): score 0.30; CTD; 2 papers
- PPARA (peroxisome proliferator activated receptor alpha): score 0.30; CTD; 1 papers
- PTEN (phosphatase and tensin homolog): score 0.30; CTD; 1 papers
- TFRC (transferrin receptor): score 0.30; CTD; 1 papers
- VDAC1 (voltage dependent anion channel 1): score 0.30; CTD; 1 papers
- VEGFA (vascular endothelial growth factor A): score 0.30; CTD; 1 papers
- ADIPOQ (adiponectin, C1Q and collagen domain containing): score 0.30; CTD; 1 papers
- SIRT1 (sirtuin 1): score 0.30; CTD; 1 papers
- DIABLO (diablo IAP-binding mitochondrial protein): score 0.30; CTD; 1 papers
- MIRLET7I (microRNA let-7i): score 0.30; CTD; 1 papers
- MIR10A (microRNA 10a): score 0.30; CTD; 1 papers
- MIR10B (microRNA 10b): score 0.30; CTD; 1 papers
- MIR126 (microRNA 126): score 0.30; CTD; 1 papers
- MIR134 (microRNA 134): score 0.30; CTD; 1 papers
- MIR137 (microRNA 137): score 0.30; CTD; 1 papers
- MIR142 (microRNA 142): score 0.30; CTD; 1 papers
- MIR15A (microRNA 15a): score 0.30; CTD; 1 papers
- MIR181C (microRNA 181c): score 0.30; CTD; 1 papers
- MIR183 (microRNA 183): score 0.30; CTD; 1 papers
- MIR186 (microRNA 186): score 0.30; CTD; 1 papers
- MIR188 (microRNA 188): score 0.30; CTD; 1 papers
- MIR193A (microRNA 193a): score 0.30; CTD; 1 papers
- MIR197 (microRNA 197): score 0.30; CTD; 1 papers
- MIR206 (microRNA 206): score 0.30; CTD; 1 papers
- MIR21 (microRNA 21): score 0.30; CTD; 1 papers
- MIR23B (microRNA 23b): score 0.30; CTD; 1 papers
- MIR27A (microRNA 27a): score 0.30; CTD; 1 papers
- MIR27B (microRNA 27b): score 0.30; CTD; 1 papers
- MIR28 (microRNA 28): score 0.30; CTD; 1 papers
- MIR296 (microRNA 296): score 0.30; CTD; 1 papers
- MIR34C (microRNA 34c): score 0.30; CTD; 1 papers
- MIR330 (microRNA 330): score 0.30; CTD; 1 papers
- MIR331 (microRNA 331): score 0.30; CTD; 1 papers
- MIR335 (microRNA 335): score 0.30; CTD; 1 papers
- MIR337 (microRNA 337): score 0.30; CTD; 1 papers
- MIR346 (microRNA 346): score 0.30; CTD; 1 papers
- MIR369 (microRNA 369): score 0.30; CTD; 1 papers
- MIR196B (microRNA 196b): score 0.30; CTD; 1 papers
- MIR361 (microRNA 361): score 0.30; CTD; 1 papers
- MIR375 (microRNA 375): score 0.30; CTD; 1 papers
- MIR429 (microRNA 429): score 0.30; CTD; 1 papers
- MIR362 (microRNA 362): score 0.30; CTD; 1 papers
- MIR20B (microRNA 20b): score 0.30; CTD; 1 papers
- MIR433 (microRNA 433): score 0.30; CTD; 1 papers
- MIR451A (microRNA 451a): score 0.30; CTD; 1 papers
- MIR452 (microRNA 452): score 0.30; CTD; 1 papers
- MIR376B (microRNA 376b): score 0.30; CTD; 1 papers
- MIR493 (microRNA 493): score 0.30; CTD; 1 papers
- MIR503 (microRNA 503): score 0.30; CTD; 1 papers
- MIR542 (microRNA 542): score 0.30; CTD; 1 papers
- MIR411 (microRNA 411): score 0.30; CTD; 1 papers
- MIR532 (microRNA 532): score 0.30; CTD; 1 papers
- MIR582 (microRNA 582): score 0.30; CTD; 1 papers
- MIR598 (microRNA 598): score 0.30; CTD; 1 papers
- MIR758 (microRNA 758): score 0.30; CTD; 1 papers
- MIR744 (microRNA 744): score 0.30; CTD; 1 papers
- MIR301B (microRNA 301b): score 0.30; CTD; 1 papers
